holo-[acyl-carrier-protein] synthase activity
Xenopus tropicalis, Gene Ontology annotations

Catalysis of the reaction: CoA + substrate-serine = adenosine 3',5'-bisphosphate + substrate-serine-4'-phosphopantetheine. The transfer of the 4'-phosphopantetheine (Ppant) co-factor from coenzyme A to the hydroxyl side chain of the serine residue of acyl- or peptidyl-carrier protein (ACP or PCP) to convert them from the apo to the holo form.

Identifier: GO:0008897
Synonyms: 4'-phosphopantetheinyltransferase activity; alpha-aminoadipate reductase phosphopantetheinyl transferase activity; phosphopantetheinyltransferase activity
Parent terms: is a phosphotransferase activity, for other substituted phosphate groups
Aspect: molecular function
Evidence codes: IBA biological aspect of ancestor; IEA electronic annotation

Genes annotated directly (1):
- aasdhppt (aminoadipate-semialdehyde dehydrogenase-phosphopantetheinyl transferase): enables, IEA; IBA
